microRNA set: SFRS15
Species: Homo sapiens
Database: miEAA, NPInter mature

microRNAs (1):
hsa-miR-374a-3p
